Set: FSHR
Species: Homo sapiens
Database: Harmonizome dataset Pathway Commons Protein-Protein Interactions
Description: follicle stimulating hormone receptor. The protein encoded by this gene belongs to family 1 of G-protein coupled receptors. It is the receptor for follicle stimulating hormone and functions in gonad development. Mutations in this gene cause ovarian dysgenesis type 1, and also ovarian hyperstimulation syndrome. Alternative splicing results in multiple transcript variants. [provided by RefSeq, Mar 2010] (NCBI Entrez Gene Database, 2492)
Link: http://www.ncbi.nlm.nih.gov/gene/2492
Set type: interacting protein
Association: protein-protein associations from low-throughput or high-throughput protein-protein interaction data
Measurement: association by data aggregation

Genes (21):
AKT2 APPL1 APPL2 ARR3 CANX CBX5 CGA FOXO1 FSHB GRK2 GRK4 GRK6 RPS27A S100A10 TOP1 TOP1MT UBA52 UBB UBC YWHAQ ZBTB16
